Organism: Homo sapiens
Source: Enrichr library PFOCR Pathways 2023
Set type: genes read from a pathway figure of a published paper
Resource: https://pfocr.wikipathways.org/

Genes (12):
LYN CDH2 CDC42 PAK1 BDNF WNT5A NUMB IGF1 TIAM1 SEMA3A RAC1 SRA1

Set: PMC6491837 F2
Study: PMC6491837
